Gene set: Desmoid tumor
Species: Homo sapiens
Database: Enrichr library Rare Diseases AutoRIF ARCHS4 Predictions
Set type: genes associated with a disease
Resource: https://amp.pharm.mssm.edu/geneshot/

Genes (200):
ABCC1, ABL1, ACIN1, ACTN1, ACTN4, ADGRA2, AKT1, AKT1S1, ANAPC2, ANKRD52, ANXA6, AP3D1, APH1A, ARHGEF11, ARHGEF2, ATXN2L, ATXN7L3, BAG6, BCL9L, BLTP2, CALR, CAPNS1, CARM1, CCAR2, CD151,
CD81, CDC42BPB, CDC42EP1, CENPB, CHMP4B, CHPF2, CIC, CKAP4, CLCN7, CLIC4, CLPTM1, CMTR1, CNOT12, COL6A1, COL6A2, CRTAP, CTDSP2, CYFIP1, DAPK3, DCAF15, DNM2, DVL3, ECE1, EFEMP2, EHD2,
EIF4G1, EMILIN1, ERF, FAM120A, FBXL19, FKBP10, FLII, FLNA, FURIN, GAA, GALNT2, GANAB, GATAD2A, GCN1, GNAI2, GNB2, GPR107, GRINA, HDLBP, HIRA, HNRNPL, HNRNPUL1, IGF2R, INF2, INPPL1,
INTS1, ISY1-RAB43, ITGB1, ITGB5, KDM5C, KHSRP, KIRREL1, KLF16, LAMB2, LAMC1, LAMP1, LASP1, LMNA, LMNB2, LRP1, LRP10, LRRC59, LZTS2, MAPKAPK2, MGAT1, MGAT4B, MINK1, MMP14, MOGS, MPRIP,
MRC2, MXRA8, MYH9, MYO1C, MYO9B, MYOF, NACC1, NAGLU, NCOR2, NDST1, NELFB, NFE2L1, NIBAN2, NID1, NOMO1, NOP9, NOTCH2, NUCB1, OGFR, P4HB, PACSIN2, PBX2, PCNX3, PHRF1, PIEZO1,
PKM, PLEKHM2, PLOD1, PLOD3, PLXNB2, PLXND1, PNPLA6, POFUT2, PPP1R12C, PPP6R1, PRKCSH, PRRC2A, PTBP1, PTPN23, PXDC1, RAB35, RAB5C, RAD23B, RAPGEF1, REXO1, RRBP1, SART1, SBF1, SBNO2, SCAF1,
SDF4, SEC16A, SEC61A1, SELENON, SENP3, SEPTIN9, SERPINH1, SH3BP5L, SH3PXD2A, SH3PXD2B, SHC1, SKI, SLC12A4, SLC38A10, SLC39A7, SLC4A2, SMG5, SNX33, STRN4, SUPT6H, SURF4, SYDE1, SYMPK, SZRD1, TAOK2,
TBC1D2B, TBC1D9B, TFE3, TIMP2, TLN1, TMEM214, TMEM259, TMEM63B, TPD52L2, TPM4, TRAF7, TRAM2, TSPAN4, TTYH3, U2AF2, UBE2Z, UPF1, WDR1, WDR81, XAB2, YKT6, ZC3H7B, ZDHHC5, ZNF865, ZYX
